Cell type: Sebocytes
Species: Mus musculus
Database: PanglaoDB
Organ: Skin
Germ layer: Mesoderm

Canonical markers (24):
- Adipor1 (adiponectin receptor 1)
- Angptl4 (angiopoietin-like 4)
- Calca (calcitonin/calcitonin-related polypeptide, alpha)
- Camp (cathelicidin antimicrobial peptide)
- Cdh1 (cadherin 1)
- Cebpa (CCAAT/enhancer binding protein alpha)
- Cebpb (CCAAT/enhancer binding protein beta)
- Cnr2 (cannabinoid receptor 2)
- Crh (corticotropin releasing hormone)
- Crhr1 (corticotropin releasing hormone receptor 1)
- Cyp24a1 (cytochrome P450, family 24, subfamily a, polypeptide 1)
- Exo1 (exonuclease 1)
- F2rl1 (F2R like trypsin receptor 1)
- Ffar2 (free fatty acid receptor 2)
- Ffar3 (free fatty acid receptor 3)
- Hrh1 (histamine receptor H1)
- Ihh (Indian hedgehog)
- Klf5 (Kruppel-like transcription factor 5)
- Krt7 (keratin 7)
- Lta4h (leukotriene A4 hydrolase)
- Muc1 (mucin 1, transmembrane)
- Ptger2 (prostaglandin E receptor 2 (subtype EP2))
- Rdh12 (retinol dehydrogenase 12)
- Srd5a2 (steroid 5 alpha-reductase 2)
